Organism: Candida dubliniensis CD36
Source: Gene Ontology annotations
Aspect: cellular component
Evidence codes: IEA electronic annotation

Genes annotated directly (1):
- CD36_25670 (trans-hexaprenyltranstransferase): part of, IEA

GO term: polyprenyl diphosphate synthase complex
A complex that possesses polyprenyl diphosphate synthase activity involved in the synthesis of the isoprenoid chain of ubiquinone whose length varies between organisms.
Identifier: GO:0032476
Parent terms: is a transferase complex
